Breast_Hess06_31genes
Homo sapiens, GeneSigDB

Table 2. Top 31 Differentially Expressed Probe Sets by Unequal-Variance t Test (n = 82  false discovery rate  0.5%)

Tissue: Breast
Study organism: Human
Platform: affy_U133A
Source paper: PMID 16896004, Table21

Genes (26):
AMFR, BBS4, BECN1, BTG3, CA12, CEP43, CTNND2, E2F3, ERBB4, FAM234B, GAMT, GFRA1, IGFBP4, KDM4B, KIF3A, MAPT, MDM2, MED13L, MELK, METRN, NKAIN1, RAMP1, RRM2, SCUBE2, THNSL2,
ZNF552
